Gene set: SIN3A_H1-hESC_hg19_3 (part 1 of 4)
Species: Homo sapiens
Database: Harmonizome dataset ENCODE Transcription Factor Binding Site Profiles
Set type: transcription factor binding site profile
Association: gene-transcription factor binding site profile associations by binding of transcription factor near transcription start site of gene in cell line
Measurement: transcription factor DNA-binding by ChIP-seq

Genes (10911):
A4GALT, AAAS, AACS, AADAT, AAGAB, AAK1, AAMDC, AAMP, AANAT, AAR2, AARD, AARS1, AARS2, AARSD1, AASDH, AASDHPPT, AASS, AATF, ABAT, ABCA1, ABCA11P, ABCA15P, ABCA17P, ABCA2, ABCA3,
ABCA5, ABCA7, ABCB10, ABCB4, ABCB6, ABCB7, ABCB8, ABCB9, ABCC1, ABCC10, ABCC13, ABCC3, ABCC4, ABCC5, ABCC8, ABCD1, ABCD2, ABCD3, ABCD4, ABCE1, ABCF2, ABCF3, ABCG2, ABCG4, ABHD1,
ABHD10, ABHD11, ABHD12, ABHD13, ABHD14A, ABHD14A-ACY1, ABHD14B, ABHD15, ABHD17A, ABHD17B, ABHD17C, ABHD18, ABHD2, ABHD3, ABHD4, ABHD5, ABHD6, ABHD8, ABI1, ABI2, ABITRAM, ABL1, ABL2, ABLIM2, ABLIM3,
ABR, ABRACL, ABRAXAS1, ABRAXAS2, ABT1, ABTB1, ABTB2, ABTB3, ACAA1, ACAA2, ACACA, ACAD10, ACAD11, ACAD8, ACAD9, ACADL, ACADM, ACADS, ACADSB, ACADVL, ACAN, ACAP1, ACAP2, ACAP3, ACAT1,
ACAT2, ACBD3, ACBD4, ACBD5, ACBD6, ACBD7, ACCS, ACD, ACE, ACER2, ACER3, ACHE, ACIN1, ACKR3, ACLY, ACO1, ACO2, ACOT1, ACOT11, ACOT12, ACOT13, ACOT4, ACOT7, ACOT8, ACOT9,
ACOX1, ACOX3, ACOXL, ACP1, ACP2, ACP5, ACP6, ACP7, ACRBP, ACSF2, ACSF3, ACSL1, ACSL3, ACSL4, ACSL6, ACSM3, ACSM6, ACSS1, ACSS2, ACSS3, ACTA1, ACTA2, ACTB, ACTC1, ACTG1,
ACTL10, ACTL6A, ACTL6B, ACTMAP, ACTN1, ACTN2, ACTN3, ACTN4, ACTR10, ACTR1A, ACTR1B, ACTR2, ACTR3, ACTR3B, ACTR3C, ACTR5, ACTR6, ACTR8, ACTRT3, ACVR1, ACVR1B, ACVR1C, ACVR2A, ACVR2B, ACY1,
ACYP1, ACYP2, ADA, ADAM10, ADAM11, ADAM12, ADAM15, ADAM17, ADAM19, ADAM22, ADAM23, ADAM9, ADAMTS1, ADAMTS10, ADAMTS12, ADAMTS14, ADAMTS15, ADAMTS16, ADAMTS17, ADAMTS18, ADAMTS19, ADAMTS2, ADAMTS20, ADAMTS3, ADAMTS4,
ADAMTS5, ADAMTS6, ADAMTS7, ADAMTS8, ADAMTS9, ADAMTS9-AS2, ADAMTSL1, ADAMTSL2, ADAMTSL3, ADAMTSL4, ADAP1, ADAP2, ADAR, ADARB1, ADARB2, ADAT1, ADAT2, ADAT3, ADCK1, ADCK2, ADCK5, ADCY1, ADCY2, ADCY3, ADCY4,
ADCY5, ADCY6, ADCY8, ADCY9, ADCYAP1, ADCYAP1R1, ADD1, ADD2, ADGB, ADGRA1, ADGRA2, ADGRA3, ADGRB1, ADGRB2, ADGRB3, ADGRD2, ADGRE2, ADGRE5, ADGRF2P, ADGRF3, ADGRG1, ADGRG2, ADGRG6, ADGRL1, ADGRL2,
ADGRV1, ADH5, ADHFE1, ADI1, ADIPOR1, ADIPOR2, ADIRF, ADISSP, ADK, ADM, ADM2, ADNP, ADNP2, ADO, ADORA1, ADORA2B, ADPGK, ADPRH, ADPRM, ADPRS, ADRA1A, ADRA1B, ADRA1D, ADRA2A, ADRA2B,
ADRA2C, ADRB1, ADRB2, ADRB3, ADRM1, ADSL, ADSS1, ADSS2, AEBP1, AEBP2, AEN, AFAP1, AFAP1L1, AFAP1L2, AFDN, AFDN-DT, AFF1, AFF2, AFF4, AFG1L, AFG3L2, AFMID, AFTPH, AGA, AGAP1,
AGAP11, AGAP3, AGBL2, AGBL3, AGBL4, AGBL5, AGFG1, AGFG2, AGGF1, AGK, AGL, AGMAT, AGO1, AGO2, AGO3, AGO4, AGPAT1, AGPAT2, AGPAT3, AGPAT4, AGPAT5, AGPS, AGRN, AGTPBP1, AGTR1,
AGTRAP, AHCTF1, AHCY, AHCYL1, AHCYL2, AHDC1, AHI1, AHI1-DT, AHNAK, AHR, AHSA1, AHSA2P, AHSG, AHSP, AIDA, AIF1L, AIFM1, AIFM2, AIFM3, AIG1, AIMP1, AIMP2, AIP, AIPL1, AIRE,
AIRIM, AJAP1, AJM1, AJUBA, AK1, AK2, AK3, AK4, AK5, AK7, AK8, AK9, AKAIN1, AKAP1, AKAP10, AKAP11, AKAP12, AKAP13, AKAP17A, AKAP5, AKAP7, AKAP8, AKAP8L, AKAP9, AKIP1,
AKIRIN1, AKIRIN2, AKR1A1, AKR1B1, AKR1B15, AKR1E2, AKR7A2, AKR7A3, AKT1, AKT1S1, AKT2, AKTIP, ALAD, ALAS1, ALCAM, ALDH16A1, ALDH18A1, ALDH1A2, ALDH1A3, ALDH1B1, ALDH1L1, ALDH1L2, ALDH2, ALDH3A2, ALDH4A1,
ALDH5A1, ALDH6A1, ALDH7A1, ALDH9A1, ALDOA, ALDOC, ALG1, ALG10, ALG11, ALG12, ALG13, ALG14, ALG2, ALG3, ALG5, ALG6, ALG8, ALG9, ALK, ALKAL1, ALKAL2, ALKBH1, ALKBH2, ALKBH3, ALKBH4,
ALKBH5, ALKBH6, ALKBH7, ALKBH8, ALLC, ALMS1, ALOX12, ALOX12P2, ALOX15, ALOX15B, ALOX15P1, ALOX5, ALOXE3, ALPK2, ALPK3, ALPL, ALS2, ALS2CL, ALX1, ALX3, ALX4, ALYREF, AMACR, AMBP, AMD1,
AMDHD1, AMDHD2, AMER1, AMER2, AMER3, AMFR, AMIGO1, AMIGO2, AMIGO3, AMMECR1L, AMN, AMN1, AMOT, AMOTL1, AMOTL2, AMPD2, AMPD3, AMPH, AMT, AMZ1, AMZ2, AMZ2P1, ANAPC1, ANAPC10, ANAPC11,
ANAPC13, ANAPC15, ANAPC16, ANAPC2, ANAPC4, ANAPC5, ANAPC7, ANG, ANGEL1, ANGEL2, ANGPT1, ANGPT2, ANGPTL1, ANGPTL2, ANGPTL4, ANGPTL5, ANK1, ANK2, ANK3, ANKAR, ANKDD1A, ANKEF1, ANKFY1, ANKH, ANKHD1,
ANKHD1-EIF4EBP3, ANKIB1, ANKK1, ANKLE1, ANKMY1, ANKMY2, ANKRA2, ANKRD1, ANKRD10, ANKRD11, ANKRD12, ANKRD13A, ANKRD13B, ANKRD13C, ANKRD13C-DT, ANKRD13D, ANKRD16, ANKRD17, ANKRD18A, ANKRD18B, ANKRD18DP, ANKRD19P, ANKRD2, ANKRD20A2P, ANKRD20A3P,
ANKRD20A4P, ANKRD24, ANKRD26, ANKRD27, ANKRD28, ANKRD29, ANKRD31, ANKRD33, ANKRD33B, ANKRD34A, ANKRD34B, ANKRD34C, ANKRD35, ANKRD36, ANKRD36B, ANKRD36BP2, ANKRD37, ANKRD39, ANKRD40, ANKRD42, ANKRD44, ANKRD45, ANKRD46, ANKRD49, ANKRD50,
ANKRD52, ANKRD53, ANKRD54, ANKRD6, ANKRD63, ANKRD65, ANKRD9, ANKS1A, ANKS1B, ANKS3, ANKS6, ANKZF1, ANLN, ANO1, ANO10, ANO2, ANO3, ANO5, ANO6, ANO7, ANO8, ANO9, ANOS1, ANP32A, ANP32B,
ANP32E, ANPEP, ANTKMT, ANTXR1, ANTXR2, ANXA11, ANXA2, ANXA2R, ANXA3, ANXA4, ANXA5, ANXA6, ANXA7, ANXA9, AOPEP, AOX1, AP1AR, AP1B1, AP1B1P1, AP1G1, AP1G2, AP1M1, AP1M2, AP1S1, AP1S2,
AP1S3, AP2A1, AP2A2, AP2B1, AP2M1, AP2S1, AP3B1, AP3B2, AP3D1, AP3M1, AP3M2, AP3S1, AP3S2, AP4B1, AP4E1, AP4M1, AP4S1, AP5M1, AP5S1, AP5Z1, APAF1, APBA1, APBA3, APBB1, APBB1IP,
APBB2, APBB3, APC, APC2, APCDD1, APCDD1L, APEH, APEX1, APEX2, APH1A, APH1B, API5, APIP, APLF, APLN, APLP1, APLP2, APMAP, APOA1, APOA5, APOB, APOBEC3B, APOBEC3C, APOC1, APOE,
APOL2, APOLD1, APOM, APOO, APOOL, APP, APPBP2, APPL1, APPL2, APRT, APTX, AQP11, AQP3, AQP5, AQP7, AQR, AR, ARAF, ARAP1, ARAP2, ARAP3, ARB2A, ARC, ARCN1, AREL1,
ARF1, ARF3, ARF4, ARF5, ARF6, ARFGAP1, ARFGAP2, ARFGAP3, ARFGEF1, ARFGEF2, ARFGEF3, ARFIP1, ARFIP2, ARFRP1, ARG2, ARGLU1, ARHGAP1, ARHGAP10, ARHGAP11A, ARHGAP11B, ARHGAP12, ARHGAP17, ARHGAP18, ARHGAP19, ARHGAP19-SLIT1,
ARHGAP20, ARHGAP21, ARHGAP22, ARHGAP23, ARHGAP24, ARHGAP26, ARHGAP27, ARHGAP27P1, ARHGAP29, ARHGAP31, ARHGAP33, ARHGAP4, ARHGAP40, ARHGAP42, ARHGAP44, ARHGAP45, ARHGAP5, ARHGAP5-AS1, ARHGAP6, ARHGAP8, ARHGDIA, ARHGEF1, ARHGEF10, ARHGEF10L, ARHGEF11,
ARHGEF12, ARHGEF16, ARHGEF17, ARHGEF18, ARHGEF19, ARHGEF2, ARHGEF25, ARHGEF26, ARHGEF26-AS1, ARHGEF28, ARHGEF3, ARHGEF37, ARHGEF39, ARHGEF40, ARHGEF7, ARHGEF9, ARID1A, ARID1B, ARID2, ARID3A, ARID3B, ARID3C, ARID4A, ARID4B, ARID5A,
ARID5B, ARIH1, ARIH2, ARIH2OS, ARK2C, ARK2N, ARL1, ARL10, ARL11, ARL13B, ARL14EP, ARL15, ARL16, ARL2, ARL2-SNX15, ARL2BP, ARL3, ARL4A, ARL4C, ARL5A, ARL5B, ARL5C, ARL6, ARL6IP1, ARL6IP4,
ARL6IP5, ARL6IP6, ARL8A, ARL8B, ARL9, ARMC1, ARMC10, ARMC2, ARMC3, ARMC5, ARMC6, ARMC7, ARMC8, ARMC9, ARMCX1, ARMCX2, ARMCX3, ARMCX4, ARMCX5, ARMCX5-GPRASP2, ARMCX6, ARMH1, ARMH3, ARMH4, ARNT,
ARNT2, ARPC1A, ARPC1B, ARPC2, ARPC3, ARPC4, ARPC4-TTLL3, ARPC5, ARPC5L, ARPIN, ARPIN-AP3S2, ARPP19, ARRB1, ARRB2, ARRDC1, ARRDC1-AS1, ARRDC2, ARRDC3, ARRDC4, ARSB, ARSD, ARSI, ARSJ, ARSK, ART5,
ARTN, ARV1, ARVCF, ARX, AS3MT, ASAH1, ASAH2B, ASAP1, ASAP2, ASAP3, ASB1, ASB13, ASB16, ASB16-AS1, ASB3, ASB6, ASB7, ASB8, ASCC1, ASCC2, ASCC3, ASCL1, ASCL2, ASCL4, ASF1A,
ASF1B, ASGR1, ASH1L, ASH2L, ASIC1, ASIC2, ASIC4, ASL, ASMTL-AS1, ASNS, ASNSD1, ASPH, ASPHD1, ASPHD2, ASPM, ASPNAT, ASPSCR1, ASRGL1, ASS1, ASTE1, ASTL, ASTN1, ASTN2, ASXL1, ASXL2,
ASXL3, ATAD1, ATAD2, ATAD2B, ATAD3A, ATAD3B, ATAD5, ATCAY, ATE1, ATF1, ATF2, ATF4, ATF5, ATF6, ATF6B, ATF7, ATF7IP, ATF7IP2, ATG10, ATG101, ATG12, ATG14, ATG16L1, ATG16L2, ATG2A,
ATG2B, ATG3, ATG4A, ATG4B, ATG4C, ATG4D, ATG5, ATG7, ATG9A, ATIC, ATL1, ATL2, ATL3, ATM, ATMIN, ATN1, ATOH1, ATOH7, ATOH8, ATOSA, ATOSB, ATOX1, ATP10A, ATP10D, ATP11A,
ATP11B, ATP12A, ATP13A1, ATP13A2, ATP1A1, ATP1A1-AS1, ATP1A3, ATP1B1, ATP1B2, ATP1B3, ATP2A1, ATP2A2, ATP2A3, ATP2B2, ATP2B4, ATP2C2, ATP5F1A, ATP5F1B, ATP5F1C, ATP5F1D, ATP5F1E, ATP5IF1, ATP5MC1, ATP5MC2, ATP5MC3,
ATP5ME, ATP5MF, ATP5MF-PTCD1, ATP5MG, ATP5MJ, ATP5PB, ATP5PD, ATP5PF, ATP5PO, ATP6AP1, ATP6AP2, ATP6V0A1, ATP6V0A2, ATP6V0A4, ATP6V0B, ATP6V0C, ATP6V0D1, ATP6V0E1, ATP6V0E2, ATP6V1A, ATP6V1B1, ATP6V1B2, ATP6V1C1, ATP6V1C2, ATP6V1D,
ATP6V1E1, ATP6V1F, ATP6V1G1, ATP6V1G2, ATP6V1H, ATP7A, ATP7B, ATP8A1, ATP8A2, ATP8B1, ATP8B2, ATP8B3, ATP8B5P, ATP9A, ATP9B, ATPAF1, ATPAF2, ATPSCKMT, ATR, ATRAID, ATRIP, ATRN, ATRNL1, ATRX, ATXN1,
ATXN10, ATXN1L, ATXN2, ATXN2L, ATXN3, ATXN7, ATXN7L1, ATXN7L2, ATXN7L3, ATXN7L3B, ATXN8OS, AUH, AUNIP, AUP1, AURKA, AURKAIP1, AURKB, AURKC, AUTS2, AVEN, AVL9, AVPI1, AVPR1A, AVPR1B, AXDND1,
AXIN1, AXIN2, AXL, AZI2, AZIN1, AZIN2, B2M, B3GALNT1, B3GALNT2, B3GALT4, B3GALT5-AS1, B3GALT6, B3GAT1, B3GAT2, B3GAT3, B3GLCT, B3GNT1, B3GNT2, B3GNT3, B3GNT4, B3GNT5, B3GNT7, B3GNT8, B3GNT9, B4GALNT1,
B4GALNT3, B4GALNT4, B4GALT1, B4GALT2, B4GALT3, B4GALT4, B4GALT5, B4GALT6, B4GALT7, B9D1, B9D2, BAALC, BAALC-AS2, BABAM1, BABAM2, BACC1, BACE1, BACE2, BACH2, BAD, BAG1, BAG2, BAG3, BAG4, BAG5,
BAHCC1, BAHD1, BAIAP2, BAIAP2L1, BAIAP3, BAK1, BAMBI, BANF1, BANK1, BANP, BAP1, BARD1, BARHL1, BARHL2, BARX1, BARX2, BASP1, BASP1-AS1, BATF2, BATF3, BAX, BAZ1A, BAZ1B, BAZ2A, BAZ2B,
BBIP1, BBLN, BBOF1, BBS1, BBS10, BBS12, BBS2, BBS4, BBS5, BBS7, BBS9, BBX, BCAM, BCAN, BCAP29, BCAP31, BCAR3, BCAS2, BCAS3, BCAS4, BCAT1, BCAT2, BCCIP, BCDIN3D, BCKDHA,
BCKDHB, BCKDK, BCL10, BCL11A, BCL11B, BCL2, BCL2L1, BCL2L11, BCL2L12, BCL2L13, BCL2L2, BCL2L2-PABPN1, BCL3, BCL6, BCL6B, BCL7A, BCL7B, BCL7C, BCL9, BCL9L, BCLAF1, BCO1, BCO2, BCOR, BCR,
BCRP2, BCS1L, BDH1, BDH2, BDKRB2, BDNF, BDNF-AS, BDP1, BEAN1, BECN1, BEGAIN, BEND3, BEND4, BEND5, BEND6, BEST1, BEST2, BEST4, BET1, BET1L, BEX1, BEX2, BEX3, BEX4, BFAR,
BFSP1, BGN, BHLHA15, BHLHA9, BHLHE22, BHLHE23, BHLHE40, BHLHE41, BHMT, BICC1, BICD1, BICD2, BICDL1, BICDL2, BICDL3P, BICRA, BID, BIK, BIN1, BIN3, BIRC2, BIRC3, BIRC5, BIRC6, BIRC7,
BIVM, BKGD, BLCAP, BLM, BLMH, BLOC1S1, BLOC1S1-RDH5, BLOC1S2, BLOC1S3, BLOC1S4, BLOC1S5, BLOC1S5-TXNDC5, BLOC1S6, BLTP2, BLVRA, BLVRB, BLZF1, BMAL1, BMAL2, BMERB1, BMF, BMI1, BMP1, BMP2, BMP2K,
BMP3, BMP6, BMP7, BMP8A, BMP8B, BMPER, BMPR1A, BMPR1B, BMPR2, BMS1, BMS1P4, BNC1, BNC2, BNIP1, BNIP2, BNIP3, BNIP3L, BOC, BOD1, BOD1L1, BOK, BOK-AS1, BOLA1, BOLA3, BOLA3-DT,
BOLL, BOP1, BORA, BORCS5, BORCS6, BORCS7, BORCS7-ASMT, BORCS8, BORCS8-MEF2B, BPGM, BPHL, BPI, BPNT1, BPNT2, BPTF, BRAF, BRAP, BRAT1, BRCA1, BRCA2, BRCC3, BRD1, BRD10, BRD3, BRD3OS,
BRD7, BRD8, BRD9, BRF1, BRF2, BRI3, BRI3BP, BRICD5, BRINP1, BRINP2, BRINP3, BRIP1, BRIX1, BRK1, BRME1, BRMS1, BRMS1L, BROX, BRPF1, BRPF3, BRSK1, BRSK2, BRWD1, BRWD1-AS1, BRWD3,
BSCL2, BSDC1, BSG, BSN, BSN-DT, BSPRY, BST2, BSX, BTAF1, BTBD1, BTBD10, BTBD17, BTBD19, BTBD2, BTBD3, BTBD6, BTBD7, BTBD8, BTBD9, BTC, BTD, BTF3, BTF3L4, BTG1, BTG2,
BTG3, BTG4, BTN1A1, BTN2A1, BTN2A2, BTN2A3P, BTN3A2, BTRC, BUB1, BUB1B, BUB3, BUD13, BUD31, BYSL, BZW1, BZW2, C10orf53, C10orf67, C10orf88, C10orf95, C11orf16, C11orf24, C11ORF48, C11orf52, C11orf58,
C11orf65, C11orf68, C11orf71, C11orf87, C11orf91, C11orf96, C12orf42, C12orf43, C12orf56, C12orf57, C12orf60, C12orf71, C12orf75, C14orf119, C14orf132, C14orf39, C14orf93, C15orf40, C15orf61, C16orf46, C16orf86, C16orf95, C17orf100, C17orf107, C17orf58,
C17orf75, C18ORF21, C18orf32, C18orf54, C19orf12, C19orf25, C19orf33, C19orf44, C19orf47, C19orf48P, C19orf53, C19orf73, C1D, C1GALT1, C1GALT1C1, C1orf115, C1orf116, C1orf122, C1orf159, C1orf174, C1orf198, C1orf21, C1orf210, C1orf216, C1orf220,
C1orf35, C1orf50, C1orf52, C1orf53, C1orf54, C1orf56, C1orf74, C1orf87, C1orf94, C1QBP, C1QC, C1QL1, C1QL2, C1QL3, C1QL4, C1QTNF1, C1QTNF12, C1QTNF2, C1QTNF4, C1QTNF6, C1R, C1RL, C1RL-AS1, C1S, C20orf144,
C20orf203, C20orf204, C20orf96, C21orf58, C21orf91, C22orf15, C22orf23, C22orf39, C2CD2, C2CD2L, C2CD3, C2CD4A, C2CD4B, C2CD4C, C2CD4D, C2CD5, C2orf15, C2orf42, C2orf68, C2orf69, C2orf76, C3orf18, C3orf38, C3orf52, C3orf62,
C3orf70, C3orf80, C4orf33, C4orf36, C4orf46, C5orf15, C5orf22, C5orf24, C5orf34, C5orf58, C6orf118, C6orf120, C6orf132, C6orf141, C6orf52, C6orf62, C6orf89, C7orf25, C7orf57, C8G, C8orf34, C8orf44, C8orf44-SGK3, C8orf48, C8orf58,
C8orf76, C8orf82, C9orf163, C9orf40, C9orf43, C9orf50, C9orf72, C9orf78, C9orf85, CA10, CA11, CA12, CA13, CA14, CA2, CA4, CA5B, CA5BP1, CA6, CA7, CA8, CAAP1, CAB39, CAB39L, CABCOCO1,
CABIN1, CABLES1, CABLES2, CABP1, CABP7, CABYR, CACFD1, CACHD1, CACNA1A, CACNA1B, CACNA1C, CACNA1D, CACNA1E, CACNA1G, CACNA1H, CACNA1S, CACNA2D1, CACNA2D2, CACNA2D3, CACNB1, CACNB2, CACNB3, CACNB4, CACNG2, CACNG3,
CACNG4, CACNG6, CACNG7, CACNG8, CACTIN, CACTIN-AS1, CACUL1, CACYBP, CAD, CADM1, CADM2, CADM3, CADM4, CADPS, CADPS2, CAGE1, CAHM, CALB1, CALB2, CALCB, CALCOCO1, CALCOCO2, CALCR, CALD1, CALHM2,
CALHM6, CALM1, CALM2, CALM3, CALML4, CALR, CALR3, CALU, CAMK1, CAMK1D, CAMK2B, CAMK2D, CAMK2G, CAMK2N1, CAMK2N2, CAMK4, CAMKK1, CAMKK2, CAMKMT, CAMKV, CAMLG, CAMSAP1, CAMSAP2, CAMSAP3, CAMTA1,
CAMTA2, CAND1, CAND2, CANT1, CANX, CAP1, CAP2, CAPG, CAPN1, CAPN10, CAPN15, CAPN5, CAPN7, CAPNS1, CAPRIN1, CAPRIN2, CAPS2, CAPZA1, CAPZA2, CAPZB, CARD10, CARD11, CARD19, CARD8, CARD8-AS1,
CARF, CARHSP1, CARINH, CARM1, CARMIL1, CARMIL2, CARMIL3, CARMN, CARNMT1, CARNS1, CARS1, CARS2, CARTPT, CASC15, CASC2, CASC3, CASD1, CASK, CASKIN1, CASKIN2, CASP2, CASP3, CASP6, CASP7, CASP8,
CASP8AP2, CASP9, CASR, CAST, CASTOR1, CASTOR2, CASTOR3P, CASZ1, CAT, CATIP, CATSPER2P1, CATSPERD, CATSPERE, CATSPERG, CAV1, CAV2, CAVIN1, CAVIN3, CBARP, CBFA2T2, CBFB, CBL, CBLB, CBLC, CBLL1,
CBLN1, CBLN3, CBLN4, CBR1, CBR3, CBR4, CBS, CBX1, CBX2, CBX3, CBX3P2, CBX4, CBX5, CBX6, CBX7, CBX8, CBY1, CC2D1A, CC2D1B, CC2D2A, CC2D2B, CCAR1, CCAR2, CCBE1, CCDC102A,
CCDC102B, CCDC106, CCDC107, CCDC110, CCDC112, CCDC117, CCDC12, CCDC120, CCDC121, CCDC122, CCDC124, CCDC126, CCDC127, CCDC13, CCDC134, CCDC136, CCDC137, CCDC138, CCDC14, CCDC142, CCDC144CP, CCDC146, CCDC148, CCDC15, CCDC150,
CCDC152, CCDC157, CCDC159, CCDC160, CCDC163, CCDC167, CCDC169, CCDC169-SOHLH2, CCDC170, CCDC171, CCDC174, CCDC175, CCDC178, CCDC18, CCDC180, CCDC181, CCDC184, CCDC186, CCDC191, CCDC22, CCDC24, CCDC25, CCDC28A, CCDC28B, CCDC3,
CCDC32, CCDC34, CCDC38, CCDC39, CCDC40, CCDC42, CCDC43, CCDC47, CCDC50, CCDC51, CCDC57, CCDC59, CCDC6, CCDC60, CCDC61, CCDC62, CCDC63, CCDC66, CCDC69, CCDC7, CCDC71, CCDC71L, CCDC74A, CCDC77, CCDC78,
CCDC8, CCDC81, CCDC82, CCDC83, CCDC85A, CCDC85B, CCDC85C, CCDC86, CCDC87, CCDC88A, CCDC88B, CCDC88C, CCDC9, CCDC90B, CCDC92, CCDC93, CCDC97, CCKBR, CCM2, CCN1, CCN2, CCN3, CCNA1, CCNA2, CCNB1,
CCNB1IP1, CCNB2, CCNC, CCND1, CCND2, CCND3, CCNDBP1, CCNE1, CCNE2, CCNF, CCNG1, CCNG2, CCNH, CCNI, CCNJ, CCNJL, CCNK, CCNL1, CCNL2, CCNO, CCNQ, CCNT1, CCNT2, CCNYL1, CCP110,
CCPG1, CCR10, CCS, CCSAP, CCSER1, CCSER2, CCT2, CCT3, CCT4, CCT5, CCT6A, CCT6A2P, CCT6A3P, CCT6B, CCT7, CCT8, CCZ1B, CD109, CD151, CD160, CD164, CD164L2, CD177, CD1D, CD200,
CD209, CD274, CD276, CD2AP, CD2BP2, CD300A, CD300LG, CD302, CD320, CD38, CD4, CD40, CD44, CD46, CD47, CD55, CD58, CD59, CD63, CD68, CD70, CD72, CD74, CD79B, CD81,
CD82, CD83, CD8A, CD8B, CD9, CD99L2, CD99P1, CDADC1, CDAN1, CDC123, CDC14A, CDC14B, CDC20, CDC20B, CDC23, CDC25A, CDC25B, CDC25C, CDC26, CDC27, CDC34, CDC37, CDC37L1, CDC40, CDC42,
CDC42BPA, CDC42BPB, CDC42BPG, CDC42EP1, CDC42EP2, CDC42EP3, CDC42EP4, CDC42EP5, CDC42SE1, CDC42SE2, CDC45, CDC5L, CDC6, CDC7, CDC73, CDCA2, CDCA3, CDCA4, CDCA5, CDCA7, CDCA7L, CDCA8, CDCP1, CDH1, CDH11,
CDH12, CDH13, CDH15, CDH18, CDH2, CDH22, CDH23, CDH24, CDH3, CDH4, CDH6, CDH7, CDH8, CDH9, CDHR1, CDHR2, CDIN1, CDIP1, CDIPT, CDK1, CDK10, CDK11A, CDK11B, CDK12, CDK13,
CDK16, CDK17, CDK18, CDK19, CDK2, CDK20, CDK2AP1, CDK2AP2, CDK4, CDK5, CDK5R1, CDK5R2, CDK5RAP1, CDK5RAP2, CDK5RAP3, CDK6, CDK7, CDK8, CDK9, CDKAL1, CDKL1, CDKL2, CDKL3, CDKL4, CDKL5,
CDKN1B, CDKN1C, CDKN2A, CDKN2A-AS1, CDKN2AIP, CDKN2B, CDKN2B-AS1, CDKN2C, CDKN2D, CDKN3, CDNF, CDO1, CDON, CDPF1, CDR2, CDR2L, CDRT15P3, CDS1, CDS2, CDT1, CDV3, CDX2, CDYL2, CEBPA, CEBPB,
CEBPD, CEBPE, CEBPG, CEBPZ, CECR3, CELF1, CELF3, CELF4, CELF5, CELF6, CELSR1, CELSR2, CELSR3, CEMIP, CEMP1, CENATAC, CEND1, CENPA, CENPB, CENPC, CENPE, CENPF, CENPH, CENPI, CENPK,
CENPL, CENPM, CENPN, CENPO, CENPP, CENPQ, CENPS, CENPS-CORT, CENPT, CENPU, CENPV, CENPW, CEP104, CEP112, CEP120, CEP126, CEP131, CEP135, CEP15, CEP152, CEP162, CEP164, CEP170, CEP170B, CEP19,
CEP192, CEP20, CEP250, CEP290, CEP295, CEP350, CEP41, CEP43, CEP44, CEP55, CEP57, CEP57L1, CEP63, CEP68, CEP70, CEP72, CEP76, CEP78, CEP83, CEP85, CEP89, CEP95, CEP97, CEPT1, CER1,
CERCAM, CERK, CERKL, CERS1, CERS2, CERS4, CERS5, CERS6, CERT1, CES2, CES3, CES5AP1, CETN2, CETN3, CETN4P, CFAP100, CFAP119, CFAP144, CFAP157, CFAP161, CFAP184, CFAP20, CFAP206, CFAP20DC, CFAP210,
CFAP221, CFAP263, CFAP276, CFAP298, CFAP299, CFAP300, CFAP36, CFAP410, CFAP418, CFAP43, CFAP44, CFAP45, CFAP46, CFAP47, CFAP52, CFAP53, CFAP57, CFAP58, CFAP61, CFAP65, CFAP68, CFAP69, CFAP70, CFAP73, CFAP74,
CFAP77, CFAP90, CFAP91, CFAP92, CFAP95, CFAP97, CFAP97D1, CFDP1, CFL1, CFL1P1, CFL2, CFLAR, CFP, CFTR, CGAS, CGB7, CGGBP1, CGN, CGNL1, CGREF1, CGRRF1, CH25H, CHAC1, CHAC2, CHAF1A,
CHAF1B, CHAT, CHCHD1, CHCHD10, CHCHD2, CHCHD3, CHCHD4, CHCHD5, CHCHD6, CHCHD7, CHCT1, CHD1L, CHD2, CHD3, CHD4, CHD5, CHD6, CHD7, CHD8, CHD9, CHDH, CHEK1, CHEK2, CHERP, CHGA,
CHGB, CHIC1, CHIC2, CHKA, CHL1, CHLSN, CHM, CHMP1A, CHMP1B, CHMP2B, CHMP3, CHMP4A, CHMP4B, CHMP4C, CHMP5, CHMP6, CHN1, CHN2, CHORDC1, CHP1, CHP2, CHPF, CHPF2, CHPT1, CHRAC1,
CHRD, CHRDL1, CHRDL2, CHRM1, CHRM2, CHRNA3, CHRNA4, CHRNA5, CHRNA7, CHRNB1, CHRNB2, CHRNB4, CHRND, CHRNG, CHST1, CHST10, CHST11, CHST12, CHST13, CHST14, CHST15, CHST2, CHST3, CHST4, CHST6,
CHST7, CHST8, CHST9, CHSY1, CHSY3, CHTF18, CHTF8, CHTOP, CHUK, CHURC1, CHURC1-FNTB, CIAO1, CIAO2A, CIAO2B, CIAO3, CIAPIN1, CIART, CIB1, CIB2, CIB4, CIBAR1, CIBAR1-DT, CIBAR2, CIC, CIDEA,
CIDECP1, CIITA, CILK1, CILP2, CIMAP1B, CIMAP3, CIMIP1, CIMIP5, CIMIP6, CINP, CIP2A, CIPC, CIRBP, CIRBP-AS1, CIROZ, CIRSR, CISD1, CISD2, CISD3, CISH, CIT, CITED1, CITED2, CITED4, CIZ1,
CKAP2, CKAP2L, CKAP4, CKAP5, CKB, CKLF, CKLF-CMTM1, CKMT2, CKS1B, CKS2, CLASP1, CLASP2, CLASRP, CLBA1, CLCC1, CLCF1, CLCN2, CLCN3, CLCN4, CLCN5, CLCN6, CLCN7, CLDN1, CLDN11, CLDN12,
CLDN19, CLDN2, CLDN23, CLDN3, CLDN4, CLDN5, CLDN6, CLDN7, CLDN9, CLDND1, CLDND2, CLEC11A, CLEC14A, CLEC16A, CLEC2L, CLEC4G, CLGN, CLHC1, CLIC3, CLIC4, CLIC6, CLINT1, CLIP1, CLIP2, CLIP3,
CLIP4, CLK1, CLK2, CLK4, CLMB, CLMN, CLMP, CLN3, CLN5, CLN6, CLN8, CLNS1A, CLOCK, CLP1, CLPB, CLPP, CLPSL2, CLPTM1, CLPTM1L, CLPX, CLSPN, CLSTN1, CLSTN2, CLSTN3, CLTA,
CLTB, CLTC, CLTCL1, CLU, CLUH, CLUHP3, CLUL1, CLVS1, CLVS2, CLXN, CLYBL, CMAS, CMBL, CMC1, CMC2, CMC4, CMIP, CMPK1, CMPK2, CMSS1, CMTM2, CMTM3, CMTM4, CMTM5, CMTM6,
CMTM7, CMTM8, CMTR1, CMTR2, CMYA5, CNBP, CNDP1, CNDP2, CNEP1R1, CNGA3, CNIH1, CNIH2, CNIH3, CNIH4, CNKSR1, CNKSR2, CNKSR3, CNMD, CNN1, CNN2, CNN3, CNNM1, CNNM2, CNNM3, CNNM4,
CNOT1, CNOT10, CNOT11, CNOT2, CNOT3, CNOT4, CNOT6, CNOT6L, CNOT7, CNOT8, CNOT9, CNP, CNPPD1, CNPY1, CNPY2, CNPY3, CNPY4, CNR1, CNRIP1, CNST, CNTD1, CNTFR, CNTLN, CNTN1, CNTN2,
CNTN4, CNTN5, CNTNAP1, CNTNAP2, CNTNAP5, CNTROB, COA1, COA3, COA4, COA5, COA6, COA7, COA8, COASY, COBL, COBLL1, COCH, COG1, COG2, COG3, COG4, COG5, COG6, COG7, COG8,
COIL, COL11A1, COL12A1, COL13A1, COL14A1, COL15A1, COL16A1, COL18A1, COL19A1, COL1A1, COL1A2, COL20A1, COL21A1, COL22A1, COL23A1, COL24A1, COL25A1, COL26A1, COL27A1, COL2A1, COL4A1, COL4A2, COL4A3, COL4A4, COL4A5,
COL4A6, COL5A1, COL5A2, COL5A3, COL6A1, COL6A2, COL6A4P1, COL6A5, COL7A1, COL8A1, COL8A2, COL9A2, COL9A3, COLCA1, COLEC12, COLGALT1, COLGALT2, COMMD1, COMMD10, COMMD2, COMMD3, COMMD3-BMI1, COMMD4, COMMD6, COMMD7,
COMMD8, COMMD9, COMT, COMTD1, COP1, COPA, COPB1, COPB2, COPE, COPG1, COPG2, COPRS, COPS2, COPS3, COPS4, COPS5, COPS6, COPS7A, COPS7B, COPS8, COPS9, COPZ1, COPZ2, COQ10A, COQ10B,
COQ2, COQ3, COQ4, COQ5, COQ6, COQ7, COQ8A, COQ8B, COQ9, CORIN, CORO1A, CORO1B, CORO1C, CORO2A, CORO2B, CORO6, CORO7, CORO7-PAM16, COTL1, COX10, COX11, COX14, COX15, COX16, COX17,
COX18, COX19, COX20, COX4I1, COX5A, COX5B, COX6A1, COX6B1, COX6B2, COX6C, COX7A2, COX7A2L, COX7B, COX7C, COX8A, COXFA4, COXFA4L2, COXFA4L3, CPAMD8, CPAP, CPD, CPE, CPEB1, CPEB2, CPEB3,
CPEB4, CPED1, CPLANE1, CPLANE2, CPLX1, CPLX2, CPLX3, CPNE1, CPNE2, CPNE3, CPNE4, CPNE5, CPNE7, CPNE8, CPNE9, CPOX, CPPED1, CPQ, CPS1, CPSF1, CPSF2, CPSF3, CPSF4, CPSF6, CPSF7,
CPT1A, CPT1C, CPT2, CPTP, CPVL, CPXM1, CPZ, CR2, CRABP1, CRABP2, CRACDL, CRACR2A, CRACR2B, CRADD, CRAMP1, CRAT, CRB2, CRB3, CRBN, CRCP, CREB1, CREB3, CREB3L1, CREB3L2, CREB3L4,
CREBBP, CREBL2, CREBRF, CREBZF, CREG1, CREG2, CRELD1, CRELD2, CREM, CRH, CRHBP, CRHR2, CRIM1, CRIP1, CRIP2, CRIP3, CRIPT, CRISPLD1, CRISPLD2, CRK, CRKL, CRLF3, CRLS1, CRMP1, CRNDE,
CROCC, CROCCP3, CROT, CRPPA, CRTAC1, CRTAP, CRTC1, CRTC2, CRTC3, CRX, CRY1, CRY2, CRYBA2, CRYBB1, CRYBB2P1, CRYBG1, CRYGN, CRYL1, CRYM, CRYZ, CRYZL1, CS, CSAD, CSDE1, CSE1L,
CSF1, CSF1R, CSF2RB, CSF3, CSGALNACT2, CSK, CSKMT, CSMD1, CSMD2, CSMD3, CSNK1A1, CSNK1D, CSNK1E, CSNK1G1, CSNK1G2, CSNK1G3, CSNK2A1, CSNK2A2, CSPG4, CSPG5, CSPP1, CSRNP1, CSRNP2, CSRP1, CSRP2,
CST3, CST6, CST9, CSTB, CSTF1, CSTF2, CSTF2T, CSTF3, CSTPP1, CT62, CTAGE7P, CTBP1, CTBP1-DT, CTBP2, CTBS, CTC1, CTCF, CTDNEP1, CTDP1, CTDSP1, CTDSP2, CTDSPL, CTDSPL2, CTF1, CTH,
CTIF, CTNNA1, CTNNA2, CTNNAL1, CTNNB1, CTNNBIP1, CTNNBL1, CTNND1, CTNND2, CTNS, CTPS1, CTPS2, CTR9, CTSA, CTSB, CTSC, CTSD, CTSH, CTSL, CTSL3P, CTSO, CTSV, CTSZ, CTTN, CTTNBP2
